Organism: Rattus norvegicus
Source: Alliance of Genome Resources disease annotations
Evidence codes: IEA electronic annotation

Associated genes (4):
- Etfa (electron transfer flavoprotein subunit alpha): implicated via orthology, IEA based on ETFA (Hsa), etfa (Dre)
- Etfb (electron transfer flavoprotein subunit beta): implicated via orthology, IEA based on ETFB (Hsa)
- Etfdh (electron transfer flavoprotein dehydrogenase): implicated via orthology, IEA based on ETFDH (Hsa), Etf-QO (Dme), etfdh (Dre)
- Slc25a32 (solute carrier family 25 member 32): implicated via orthology, IEA based on FLX1 (Sce)

Disease: multiple acyl-CoA dehydrogenase deficiency
An inherited metabolic disorder characterized by the body's inability to break down proteins and fats to produce energy. It is a disorder of fatty acid, amino acid, and choline metabolism and has an autosomal recessive inheritance pattern. It has material basis in mutations in the ETFA, ETFB and ETFDH genes. It presents three clinical phenotypes: a neonatal-onset form with congenital anomalies (type I), a neonatal-onset form without congenital anomalies (type II), and a late-onset form (type III). The neonatal-onset forms are usually fatal.
Identifier: DOID:0060358
Synonyms: Electron Transfer Flavoprotein Deficiency; electron transfer flavoprotein ubiquinone oxidoreductase deficiency; ETHYLMALONIC-ADIPICACIDURIA; Ethylmalonic Adipic Aciduria; Ethylmalonic-Adipic Acidurias; MADD
Parent terms: is a mitochondrial metabolism disease; is a amino acid metabolic disorder
